regulation of abscisic acid-activated signaling pathway
Macaca mulatta, Gene Ontology annotations

Any process that modulates the frequency, rate or extent of abscisic acid (ABA) signaling.

Identifier: GO:0009787
Synonyms: regulation of abscisic acid mediated signalling
Parent terms: is a regulation of signal transduction; is a regulation of cellular response to alcohol
Regulates: regulates abscisic acid-activated signaling pathway
Child terms with annotated genes: positive regulation of abscisic acid-activated signaling pathway (1)
Aspect: biological process
Evidence codes: IBA biological aspect of ancestor

Genes annotated directly (1):
- LANCL2 (LanC like glutathione S-transferase 2): involved in, IBA
